Organism: Homo sapiens
Source: Enrichr library Virus-Host PPI P-HIPSTer 2020
Set type: human proteins that interact, or are predicted to interact, with a virus or viral protein
Resource: http://phipster.org/

Genes (42):
CSNK2A2 YWHAQ CSNK2A1 CFHR3 CFHR5 NPM1 CFHR4 ATP1B1 SFN SUMO2 SVEP1 SRPX STAT3 CD55 CSMD2 BAG3 VCAM1 YWHAZ YWHAB FN1 ICAM4 GABBR1 YWHAG YWHAE C4BPB
SELP CFH GRB2 CSMD1 EP300 BRCA1 ICAM1 CFHR1 CD8A APP CFHR2 SRC ICAM5 CD46 FBLN7 STAT1 YWHAH

Gene list: Coxsackievirus B5 VP3 capsid protein, polyprotein region 4 (gene: 1A)
